# choline transmembrane transporter activity

Organism: Pseudomonas aeruginosa PAO1
Source: Gene Ontology annotations
Aspect: molecular function
Evidence codes: IBA biological aspect of ancestor; IEA electronic annotation

Enables the transfer of choline from one side of a membrane to the other. Choline (2-hydroxyethyltrimethylammonium) is an amino alcohol that occurs widely in living organisms as a constituent of certain types of phospholipids and in the neurotransmitter acetylcholine.

Genes annotated directly (2):
- PA4990 (SMR multidrug efflux transporter): enables, IBA
- PA5376 (ABC transporter ATP-binding protein): enables, IEA

Further genes annotated to more specific terms (1):
- PA3891 (ABC transporter ATP-binding protein)

Identifier: GO:0015220
Synonyms: choline permease activity
Parent terms: is a transmembrane transporter activity
Child terms with annotated genes: ABC-type choline transporter activity (2)
